Organism: Homo sapiens
Source: Harmonizome dataset TargetScan Predicted Nonconserved microRNA Targets
Set type: microRNA
Association: target gene-microRNA associations predicted using nonconserved miRNA seed sequences
Measurement: association by computational motif search

Genes (154):
UNC93B1, ISM1, RP9, VPS37C, PRKCZ, PRM2, TAGLN3, BRD3, PIP5K1C, AGAP1, HAGHL, TMEM158, ROR2, BRF1, ENGASE, MAP3K14, PANX2, CABP1, CREB3L3, NAA60, VKORC1L1, CHFR, TLX3, TRAF7, TSPEAR,
RASSF2, SOX8, TLX2, CACNA1B, GID4, SH3RF3, USP49, THOC2, ZGLP1, TRNP1, SMIM7, NSG2, C3orf70, ITGA3, NUP62, CBY2, ATXN1L, SLC25A24, CCDC32, MYH7, NBPF9, ZNF385A, NBPF1, KLHL12, PLAC4,
ZNF135, SMIM20, TMEM161A, NBPF15, INAFM1, LTO1, PDX1, SAMD13, PRR18, SOX2, TRARG1, KYNU, HAUS5, SEC61A2, PKNOX2, KBTBD11, BCL2L11, FAM241B, SPAG16, CTDSPL, FBXL16, STAT5A, VPS4B, PCNX1, NRGN,
MYPOP, SOX9, PSMD1, ENPP5, NTN5, ZFC3H1, CHRAC1, CD5, TMEM203, AKAP7, MRPL54, SLC44A4, MTRNR2L8, NBPF14, MGAT4A, PLEKHB1, GPER1, SERINC5, GPAT4, TNPO2, SS18L1, PTPRA, BAIAP3, CDKN2A, SLC25A29,
IL20RB, CLYBL, LYPLAL1, BOLL, TMEM179, NLE1, MCM3, LRP2BP, VSIR, FOXQ1, GPR162, HES4, DFFA, GNPTAB, ARHGAP19, TIPE1, PYGB, LBH, VPREB1, HOXC11, PPP3CB, PDIA3, GGA1, SLCO3A1, LRRC32,
MAN1A1, GOLGA6C, GOLGA6A, MANBA, TMEM207, PLA2G15, GOLGA6B, RAD23B, IER2, ZXDC, LCOR, RPTN, GOLGA6D, NDUFA11, EDARADD, MIGA1, TRIP13, INCA1, NECAB3, NCF1, TMPRSS11B, SLC35E2B, KCNRG, SNX20, NKX6-3,
FAM216B, CYREN, ZNF277, SACK1A

Set: hsa-miR-1307
microRNA 1307. microRNAs (miRNAs) are short (20-24 nt) non-coding RNAs that are involved in post-transcriptional regulation of gene expression in multicellular organisms by affecting both the stability and translation of mRNAs. miRNAs are transcribed by RNA polymerase II as part of capped and polyadenylated primary transcripts (pri-miRNAs) that can be either protein-coding or non-coding. The primary transcript is cleaved by the Drosha ribonuclease III enzyme to produce an approximately 70-nt stem-loop precursor miRNA (pre-miRNA), which is further cleaved by the cytoplasmic Dicer ribonuclease to generate the mature miRNA and antisense miRNA star (miRNA*) products. The mature miRNA is incorporated into a RNA-induced silencing complex (RISC), which recognizes target mRNAs through imperfect base pairing with the miRNA and most commonly results in translational inhibition or destabilization of the target mRNA. The RefSeq represents the predicted microRNA stem-loop. [provided by RefSeq, Sep 2009] (NCBI Entrez Gene Database, 100302174)
Link: http://www.targetscan.org/cgi-bin/targetscan/vert_70/targetscan.cgi?mirg=hsa-miR-1307
